PGM3 (Homo sapiens): relations recorded in curated interaction databases

PGM3 interacts with AMBRA1 (BioGRID) [PMID 30166453]; APLNR (BioGRID) [PMID 33961781]; APP (BioGRID) [PMID 21832049]; AQP3 (BioGRID) [PMID 33961781]; ARHGAP24 (BioGRID) [PMID 36168627]; ARMC5 (BioGRID) [PMID 35687106]; BAG3 (BioGRID) [PMID 23824909]; BDH1 (IntAct/BioGRID) [PMID 27173435]; BLVRA (BioGRID) [PMID 35831314]; BRD4 (BioGRID) [PMID 31239290]; C9orf78 (BioGRID) [PMID 35241646]; CCNF (BioGRID) [PMID 36114006]; CD70 (BioGRID) [PMID 33961781]; CFTR (IntAct) [PMID 36012204]; COMTD1 (BioGRID) [PMID 33961781]; CUL3 (IntAct/BioGRID) [PMID 21145461, 35563538]; DCP2 (BioGRID) [PMID 24778252]; DISC1 (IntAct/BioGRID) [PMID 29961565]; DUSP26 (BioGRID) [PMID 28675297]; EGLN3 (BioGRID) [PMID 26972000]; ENOPH1 (BioGRID) [PMID 26344197]; ERBB2 (IntAct) [PMID 34591642]; FAM174A (BioGRID) [PMID 33961781]; FPR1 (BioGRID) [PMID 33961781]; GABRA1 (BioGRID) [PMID 36030824].
PGM3 interacts with GAN (BioGRID) [PMID 26460568]; GLO1 (BioGRID) [PMID 26344197]; GLUL (BioGRID) [PMID 35831314]; GPR17 (BioGRID) [PMID 33961781]; GPR45 (BioGRID) [PMID 33961781]; HLA-DPB1 (BioGRID) [PMID 33961781]; HNF4A (BIND) [PMID 14988562]; LACTB2 (BioGRID) [PMID 26344197]; LAP3 (BioGRID) [PMID 35831314]; LMBR1L (BioGRID) [PMID 31073040]; LRRK2 (IntAct) [PMID 24725412]; LYPD1 (BioGRID) [PMID 33961781]; MAPT (IntAct) [PMID 35063084]; MTARC1 (IntAct/BioGRID) [PMID 27173435]; NTRK1 (BioGRID) [PMID 25921289]; NUDT9 (BioGRID) [PMID 35831314]; OLA1 (BioGRID) [PMID 35831314]; P2RY6 (IntAct/BioGRID) [PMID 30833792]; PARP1 (BioGRID) [PMID 35013556]; PGM1 (BioGRID) [PMID 26344197]; PGM5 (BioGRID) [PMID 26344197]; PHB1 (BioGRID) [PMID 27025967]; PLD6 (BioGRID) [PMID 35007762]; PLEKHA4 (BioGRID) [PMID 31091453]; PRKN (BioGRID) [PMID 35256949, 35509820, 35987950].
PGM3 interacts with PRNP (IntAct/BioGRID) [PMID 29791485]; PUDP (BioGRID) [PMID 26344197]; QTRT2 (IntAct/BioGRID) [PMID 27173435]; RUFY1 (BioGRID) [PMID 36282215]; SF1 (BioGRID) [PMID 35831314]; SH2D3C (IntAct/BioGRID) [PMID 31980649]; SLC2A1 (BioGRID) [PMID 33961781]; SMAD4 (BioGRID) [PMID 31932471]; SNX17 (BioGRID) [PMID 35831314]; SPRTN (BioGRID) [PMID 23042605, 33567341]; SSH1 (BioGRID) [PMID 28675297]; STIP1 (BioGRID) [PMID 35831314]; STXBP2 (BioGRID) [PMID 35831314]; STYXL1 (BioGRID) [PMID 28675297]; TNFSF8 (BioGRID) [PMID 33961781]; TNS3 (BioGRID) [PMID 28675297]; TP53 (BioGRID) [PMID 32807901]; TRIM28 (BioGRID) [PMID 29955894]; TRIM67 (BioGRID) [PMID 36215168]; UAP1 (BioGRID) [PMID 26344197]; VIPR1 (BioGRID) [PMID 33961781]; YES1 (BioGRID) [PMID 35831314]; ZNF746 (BioGRID) [PMID 25315684]; ZRANB1 (BioGRID) [PMID 35944360].